Compound: MRS
Species: Homo sapiens
Database: DSigDB
Evidence: text mining of abstracts

Genes named with it (14):
- BEST1 (bestrophin 1): PMID 21960496, 21960496, 24245820, 24953711, 21404337
- MAS1 (MAS1 proto-oncogene, G protein-coupled receptor): PMID 22277092, 22686859, 19650073, 24064967, 24342968, 21080935
- NDUFA5 (NADH:ubiquinone oxidoreductase subunit A5): PMID 21952374, 20477886, 23225495, 22879043, 22945392, 23076589
- PALLD (palladin, cytoskeletal associated protein): PMID 21874486, 21463921, 20430851, 24558666, 20334921
- P2RY2 (purinergic receptor P2Y2): PMID 20643189, 20643189, 22187118, 23382795, 24263968, 20335377
- SLC7A1 (solute carrier family 7 member 1): PMID 24341217, 23154971, 23154971, 24559899, 23911523, 23541205
- ATP8A2 (ATPase phospholipid transporting 8A2): PMID 24552379, 23354719, 20387242, 22161858, 24363667, 24647824
- WDTC1 (WD and tetratricopeptide repeats 1): PMID 20963767, 20473398, 22470528, 23414428, 22805874, 21803949
- TNF (tumor necrosis factor): PMID 21173118, 23527726, 21637024, 21137310, 20136829, 20136829
- MTR (5-methyltetrahydrofolate-homocysteine methyltransferase): PMID 22641302, 21273354, 20071121, 21674655, 23884299, 20963799
- INS (insulin): PMID 22223365, 20623795, 21112658, 21388348, 23794521, 22898281
- PRDX2 (peroxiredoxin 2): PMID 24242246, 23190726, 21295428, 22612156, 22102167, 21094205
- LAT2 (linker for activation of T cells family member 2): PMID 21143710, 23423982, 20696488, 21145403, 24135667, 22534299
- CYREN (cell cycle regulator of NHEJ): PMID 21567513, 21793076, 22156561, 21536392, 22351642, 24615920
